# M.vlpaap

Organism: Caenorhabditis elegans
Source: Alliance of Genome Resources curated wild-type expression

post-embryonic cell of pedigree M.vlpaap

Genes expressed here (2):
- scc-1 (Sister chromatid cohesion protein 1): (Nematoda Life Stage, immunohistochemistry) PMID:12808038
- sem-2 (Transcription factor sem-2): (Nematoda Life Stage, in situ reporter) PMID:21307099

Identifier: WBbt:0007188
Parent terms: is a post-embryonic cell
